Organism: Sus scrofa
Source: Gene Ontology annotations
Aspect: biological process
Evidence codes: IBA biological aspect of ancestor; IEA electronic annotation

Genes annotated directly (1):
- MAP3K20 (mitogen-activated protein kinase kinase kinase 20): involved in, IBA; IEA

Genes annotated directly: involved in, IEA (7):
- TAOK2 (TAO kinase 2)
- MAP2K7 (mitogen-activated protein kinase kinase 7)
- MAPK3 (mitogen-activated protein kinase 3)
- MAP3K5 (mitogen-activated protein kinase kinase kinase 5)
- MAP3K13 (mitogen-activated protein kinase kinase kinase 13)
- MAPK14 (mitogen-activated protein kinase 14)
- MAPK13 (mitogen-activated protein kinase 13)

GO term: stress-activated MAPK cascade
A MAPK cascade that starts with the activation of a stress-activated MAP kinase cascade.
Identifier: GO:0051403
Synonyms: stress-activated MAPK signaling pathway; stress-activated MAPK signalling pathway; stress-activated MAPKKK cascade; stress-activated MAPKKK signaling pathway; stress-activated MAPKKK signalling pathway
Parent terms: is a MAPK cascade; is a stress-activated protein kinase signaling cascade
